craniosynostosis 4
Homo sapiens, Alliance of Genome Resources disease annotations

A craniosynostosis that has material basis in heterozygous mutation in the ERF gene on chromosome 19q13.

Identifier: DOID:0061012
Synonyms: CRS4
Parent terms: is a autosomal dominant disease; is a craniosynostosis
Evidence codes: IAGP association of genotype and phenotype

Associated genes (1):
- ERF (ETS2 repressor factor): implicated, IAGP
